# FTI 276

Organism: Homo sapiens
Source: Probes & Drugs

Targets (4):
- FFP: biochemical pActivity 4.35
- FNTA (farnesyltransferase, CAAX box, subunit alpha): biochemical pActivity 7.3
- FNTB (farnesyltransferase, CAAX box, subunit beta): inhibitor; biochemical pActivity 9.3
- PGGT1B (protein geranylgeranyltransferase type I subunit beta): biochemical pActivity 7.3
